# synapse pruning

Organism: Rattus norvegicus
Source: Gene Ontology annotations
Aspect: biological process
Evidence codes: IEA electronic annotation; ISO sequence orthology; ISS sequence or structural similarity

A cellular process that results in the controlled breakdown of synapse. After it starts the process is continuous until the synapse has disappeared.

Genes annotated directly (3):
- Epha4 (Eph receptor A4): involved in, IEA; ISO
- Casp3 (caspase 3): involved in, ISS; IEA; ISO
- Cx3cr1 (C-X3-C motif chemokine receptor 1): involved in, ISS; ISO

Genes annotated directly: involved in, ISO (4):
C1qb, C1qa, C1qc, Xkr8

Further genes annotated to more specific terms (3):
C3 Itgam Trem2

Identifier: GO:0098883
Synonyms: synapse clearance; synapse disassembly; synapse elimination; synapse removal
Parent terms: is a synapse organization; is a cell junction disassembly
Child terms with annotated genes: complement-mediated synapse pruning (4); excitatory synapse pruning (1)
